GO term: pteridine-containing compound metabolic process
Species: Mus musculus
Database: Gene Ontology annotations
Description: The chemical reactions and pathways involving any compound containing pteridine (pyrazino(2,3-dipyrimidine)), e.g. pteroic acid, xanthopterin and folic acid.
Identifier: GO:0042558
Synonyms: pteridine and derivative metabolic process; pteridine and derivative metabolism; pteridine-containing compound metabolism
Parent terms: is a metabolic process
Child terms with annotated genes: folic acid-containing compound metabolic process (26); pteridine metabolic process (1); pteridine-containing compound biosynthetic process (25); pteridine-containing compound catabolic process (4); tetrahydrobiopterin metabolic process (8); dihydrobiopterin metabolic process (1)
Aspect: biological process
Evidence codes: IEA electronic annotation

Genes annotated directly (3):
- Gch1 (GTP cyclohydrolase 1): involved in, IEA
- Mtr (5-methyltetrahydrofolate-homocysteine methyltransferase): involved in, IEA
- Qdpr (quinoid dihydropteridine reductase): involved in, IEA

Further genes annotated to more specific terms (29):
Aasdhppt, Abcc1, Aldh1l1, Aldh1l2, Atic, Dhfr, Dmgdh, Folh1, Folr1, Fpgs, Ftcd, Ggh, Mthfd1, Mthfd1l, Mthfd2, Mthfd2l, Mthfr, Mthfs, Mthfsl, Mtrr, Pcbd1, Pcbd2, Pts, Sardh, Shmt1,
Shmt2, Slc46a1, Spr, Tyms
